Relations of Homo sapiens RPS6KL1 in curated interaction databases, through Pathway Commons

RPS6KL1 interacts with ABCF3 (BioGRID) [PMID 33961781]; ALDH1A3 (BioGRID) [PMID 33961781]; ASMTL (IntAct/BioGRID) [PMID 32707033]; BAG5 (IntAct/BioGRID) [PMID 32707033]; CANX (IntAct/BioGRID) [PMID 32707033]; CNP (IntAct/BioGRID) [PMID 32707033]; CPVL (IntAct/BioGRID) [PMID 32707033]; CRABP2 (BioGRID) [PMID 33961781]; DDX20 (IntAct/BioGRID) [PMID 32707033]; DYNC1H1 (IntAct/BioGRID) [PMID 32707033]; ERLIN1 (IntAct/BioGRID) [PMID 32707033]; GCN1 (IntAct/BioGRID) [PMID 32707033]; GOLIM4 (IntAct/BioGRID) [PMID 32707033]; HADHA (IntAct/BioGRID) [PMID 32707033]; HNRNPH1 (BioGRID) [PMID 26760575]; HNRNPL (BioGRID) [PMID 28611215]; HSP90AA1 (IntAct/BioGRID) [PMID 22939624, 32707033]; HSP90AB1 (IntAct) [PMID 22939624]; IQGAP3 (IntAct/BioGRID) [PMID 32707033]; ISYNA1 (IntAct/BioGRID) [PMID 32707033]; LARP4B (IntAct/BioGRID) [PMID 32707033]; LIMK2 (IntAct/BioGRID) [PMID 32707033]; LPCAT1 (IntAct/BioGRID) [PMID 32707033]; MAP1B (IntAct/BioGRID) [PMID 32707033]; MAP7D1 (IntAct/BioGRID) [PMID 32707033].
RPS6KL1 interacts with MED30 (BioGRID) [PMID 33961781]; MYO5A (IntAct/BioGRID) [PMID 32707033]; NDUFA4 (IntAct/BioGRID) [PMID 32707033]; NOP53 (IntAct/BioGRID) [PMID 32707033]; NUP133 (IntAct/BioGRID) [PMID 32707033]; NUP188 (IntAct/BioGRID) [PMID 32707033]; NUP210 (IntAct/BioGRID) [PMID 32707033]; NUP214 (IntAct/BioGRID) [PMID 32707033]; NUP98 (IntAct/BioGRID) [PMID 32707033]; PNPLA6 (IntAct/BioGRID) [PMID 32707033]; POLR1C (IntAct/BioGRID) [PMID 32707033]; PRKDC (IntAct/BioGRID) [PMID 32707033]; RANBP2 (IntAct/BioGRID) [PMID 32707033]; RBFOX2 (IntAct/BioGRID) [PMID 32707033]; RBM14 (IntAct/BioGRID) [PMID 32707033]; RPRD2 (IntAct/BioGRID) [PMID 32707033]; RRBP1 (IntAct/BioGRID) [PMID 32707033]; SEC16A (IntAct/BioGRID) [PMID 32707033]; SH3GLB1 (IntAct/BioGRID) [PMID 32707033]; SLC25A10 (IntAct/BioGRID) [PMID 32707033]; SON (IntAct/BioGRID) [PMID 32707033]; SUGT1 (IntAct/BioGRID) [PMID 32707033]; TYMP (BioGRID) [PMID 33961781]; UBR4 (IntAct/BioGRID) [PMID 32707033]; UBR5 (IntAct/BioGRID) [PMID 32707033].
RPS6KL1 interacts with UTRN (IntAct/BioGRID) [PMID 32707033].